Organism: Homo sapiens
Source: MSigDB 2026.2.Hs, GO biological process

Members (58):
- AGR2 (anterior gradient 2, protein disulphide isomerase family member)
- ALOX12B (arachidonate 12-lipoxygenase, 12R type)
- ANO1 (anoctamin 1)
- APLN (apelin)
- AQP1 (aquaporin 1 (Colton blood group))
- AQP5 (aquaporin 5)
- CAD (carbamoyl-phosphate synthetase 2, aspartate transcarbamylase, and dihydroorotase)
- CDO1 (cysteine dioxygenase type 1)
- CEL (carboxyl ester lipase)
- CHRM1 (cholinergic receptor muscarinic 1)
- CHRM3 (cholinergic receptor muscarinic 3)
- COPA (coat protein complex I subunit alpha)
- CSN2 (casein beta)
- CSN3 (casein kappa)
- DCANP1 (dendritic cell associated nuclear protein 1)
- ERBB4 (erb-b2 receptor tyrosine kinase 4)
- FGF10 (fibroblast growth factor 10)
- FOXB1 (forkhead box B1)
- GPAT4 (glycerol-3-phosphate acyltransferase 4)
- GUCA1B (guanylate cyclase activator 1B)
- HTR4 (5-hydroxytryptamine receptor 4)
- LACRT (lacritin)
- MT-CO2 (mitochondrially encoded cytochrome c oxidase II)
- MTCO2P12 (MT-CO2 pseudogene 12)
- MTX1 (metaxin 1)
- MUC2 (mucin 2, oligomeric mucus/gel-forming)
- NCOA1 (nuclear receptor coactivator 1)
- NCOR2 (nuclear receptor corepressor 2)
- NEUROG1 (neurogenin 1)
- NPPB (natriuretic peptide B)
- NPR1 (natriuretic peptide receptor 1)
- NR1H3 (nuclear receptor subfamily 1 group H member 3)
- OAS2 (2'-5'-oligoadenylate synthetase 2)
- OPRK1 (opioid receptor kappa 1)
- OXTR (oxytocin receptor)
- P2RY2 (purinergic receptor P2Y2)
- PPARA (peroxisome proliferator activated receptor alpha)
- PPP3CA (protein phosphatase 3 catalytic subunit alpha)
- PRICKLE1 (prickle planar cell polarity protein 1)
- PRL (prolactin)
- PRLR (prolactin receptor)
- PTGER1 (prostaglandin E receptor 1)
- SCT (secretin)
- SLC22A4 (solute carrier family 22 member 4)
- SLC29A1 (solute carrier family 29 member 1 (Augustine blood group))
- SLC4A9 (solute carrier family 4 member 9)
- SRC (SRC proto-oncogene, non-receptor tyrosine kinase)
- STATH (statherin)
- STK39 (serine/threonine kinase 39)
- TIFAB (TIFA inhibitor)
- TRAF3IP2 (TRAF3 interacting protein 2)
- UPRT (uracil phosphoribosyltransferase homolog)
- VAMP8 (vesicle associated membrane protein 8)
- VEGFA (vascular endothelial growth factor A)
- VIP (vasoactive intestinal peptide)
- WNK3 (WNK lysine deficient protein kinase 3)
- XBP1 (X-box binding protein 1)
- ZBTB7B (zinc finger and BTB domain containing 7B)

Gene set: GOBP_BODY_FLUID_SECRETION
body fluid secretion
Exact source: GO:0007589
